Organism: Homo sapiens
Source: miEAA, GO Annotations indirect mature

microRNAs (7):
hsa-miR-1-3p, hsa-miR-142-3p, hsa-miR-218-5p, hsa-miR-221-3p, hsa-miR-34a-5p, hsa-miR-361-5p, hsa-miR-7-5p

microRNA set: NAD+-protein-arginine ADP-ribosyltransferase activity (GO:0106274)
